microRNA set: MRPS27
Species: Homo sapiens
Database: miEAA, NPInter mature

microRNAs (27):
- hsa-miR-1266-5p
- hsa-miR-1271-3p
- hsa-miR-129-2-3p
- hsa-miR-129-5p
- hsa-miR-139-3p
- hsa-miR-155-3p
- hsa-miR-182-3p
- hsa-miR-185-3p
- hsa-miR-1914-3p
- hsa-miR-193b-3p
- hsa-miR-202-3p
- hsa-miR-214-5p
- hsa-miR-216a-3p
- hsa-miR-218-1-3p
- hsa-miR-3139
- hsa-miR-3529-5p
- hsa-miR-361-3p
- hsa-miR-379-3p
- hsa-miR-425-5p
- hsa-miR-4306
- hsa-miR-4644
- hsa-miR-520d-5p
- hsa-miR-6884-5p
- hsa-miR-708-3p
- hsa-miR-762
- hsa-miR-764
- hsa-miR-96-5p
